# MalR2 iModulon

Organism: Streptococcus pyogenes
Source: iModulonDB, dataset modulome
Method: independent component analysis of an RNA expression compendium
Expression variance explained: 3.12%

Member genes:
- SP5448_00870: N-acetylglucosamine-1-phosphate uridyltransferase [Function unknown]
- SP5448_00875: NAD glycohydrolase inhibitor [Function unknown]
- slo (SP5448_00880): alveolysin [Cell wall/membrane/envelope biogenesis]
- SP5448_00885: hypothetical protein [Function unknown]
- SP5448_00900: hypothetical protein [Function unknown]
- SP5448_03960: transposase [Replication, recombination and repair]
- mdxE (SP5448_04275): sugar ABC transporter substrate-binding protein [Carbohydrate transport and metabolism]
- amyB (SP5448_04285): alpha-amylase [Carbohydrate transport and metabolism]
- amyA (SP5448_04290): alpha-amylase [Carbohydrate transport and metabolism]
- malC (SP5448_04295): sugar ABC transporter permease [Inorganic ion transport and metabolism]
- malD (SP5448_04300): sugar ABC transporter permease [Inorganic ion transport and metabolism]
- malA (SP5448_04305): maltodextrose utilization protein malA [Function unknown]
- pacL (SP5448_06975): ATPase [Inorganic ion transport and metabolism]

Regulator: MalR2
Category: Uncharacterized
Overlap with the known regulon: precision 46%, recall 100%
